peroxisomal importomer complex
Saccharomyces cerevisiae S288C, Gene Ontology annotations

A protein complex responsible for transporting proteins into the peroxisomal matrix. An example of this complex is Pex14 found in S. cerevisae which has 9 core components and 12 transient interaction partners.

Identifier: GO:1990429
Synonyms: peroxisomal import pore; peroxisomal protein import machinery
Parent terms: is a transporter complex
Aspect: cellular component
Evidence codes: IBA biological aspect of ancestor; IDA direct assay; IEA electronic annotation; IPI physical interaction

Genes annotated directly (11):
- DYN2 (dynein light chain): part of, IDA PMID:22375831
- PEX10 (ubiquitin-protein ligase peroxin 10): part of, IDA PMID:22375831; IDA PMID:35768507
- PEX11 (Pex11p): part of, IDA PMID:22375831
- PEX12 (ubiquitin-protein ligase peroxin 12): part of, IDA PMID:22375831; IDA PMID:35768507
- PEX13 (peroxin PEX13): part of, IDA PMID:12667447; IPI PMID:12667447; IDA PMID:20154681; IDA PMID:22375831; 2 more
- PEX14 (Pex14p): part of, IDA PMID:12667447; IPI PMID:12667447; IDA PMID:20154681; IDA PMID:22375831; 1 more
- PEX17 (Pex17p): part of, IDA PMID:12667447; IPI PMID:12667447; IDA PMID:20154681; IDA PMID:22375831
- PEX19 (Pex19p): part of, IDA PMID:16679311
- PEX2 (ubiquitin-protein ligase peroxin 2): part of, IDA PMID:22375831; IDA PMID:35768507
- PEX5 (Pex5p): part of, IDA PMID:22375831
- PEX8 (Pex8p): part of, IDA PMID:22375831
